Organism: Homo sapiens
Source: Harmonizome dataset DisGeNET Gene-Disease Associations
Set type: disease
Association: gene-disease associations curated from genetic association studies
Measurement: genetic association by data aggregation from genome-wide association and other genetic association studies

Genes (111):
- SMAD3 (SMAD family member 3)
- ENPP3 (ectonucleotide pyrophosphatase/phosphodiesterase 3)
- EDN1 (endothelin 1)
- CXCL11 (C-X-C motif chemokine ligand 11)
- PTGDR2 (prostaglandin D2 receptor 2)
- TLR4 (toll like receptor 4)
- CST1 (cystatin SN)
- LNPEP (leucyl and cystinyl aminopeptidase)
- CLEC16A (C-type lectin domain containing 16A)
- CAP1 (cyclase associated actin cytoskeleton regulatory protein 1)
- IL17RA (interleukin 17 receptor A)
- NR3C1 (nuclear receptor subfamily 3 group C member 1)
- CEBPD (CCAAT enhancer binding protein delta)
- SMAD7 (SMAD family member 7)
- CREB1 (cAMP responsive element binding protein 1)
- GSTM1 (glutathione S-transferase mu 1)
- YWHAZ (tyrosine 3-monooxygenase/tryptophan 5-monooxygenase activation protein zeta)
- XCR1 (X-C motif chemokine receptor 1)
- XKR6 (XK related 6)
- TNF (tumor necrosis factor)
- MS4A1 (membrane spanning 4-domains A1)
- ABCA1 (ATP binding cassette subfamily A member 1)
- IL6 (interleukin 6)
- IL10 (interleukin 10)
- MZF1 (myeloid zinc finger 1)
- PLB1 (phospholipase B1)
- FOXP3 (forkhead box P3)
- JUN (Jun proto-oncogene, AP-1 transcription factor subunit)
- GYPE (glycophorin E (MNS blood group))
- DEXI (Dexi homolog)
- PPIA (peptidylprolyl isomerase A)
- MYDGF (myeloid derived growth factor)
- SLC26A3 (solute carrier family 26 member 3)
- GYPA (glycophorin A (MNS blood group))
- IL18 (interleukin 18)
- LRRC32 (leucine rich repeat containing 32)
- CLOCK (clock circadian regulator)
- VEGFA (vascular endothelial growth factor A)
- IL17RB (interleukin 17 receptor B)
- IL2 (interleukin 2)
- HDC (histidine decarboxylase)
- CCN2 (cellular communication network factor 2)
- MUC5AC (mucin 5AC, oligomeric mucus/gel-forming)
- IL13 (interleukin 13)
- NR1I2 (nuclear receptor subfamily 1 group I member 2)
- GSDMA (gasdermin A)
- HRH1 (histamine receptor H1)
- IL2RA (interleukin 2 receptor subunit alpha)
- CXCL10 (C-X-C motif chemokine ligand 10)
- IFTAP (intraflagellar transport associated protein)
- ADAM33 (ADAM metallopeptidase domain 33)
- CYSLTR2 (cysteinyl leukotriene receptor 2)
- IFNG (interferon gamma)
- CCL4 (C-C motif chemokine ligand 4)
- GYPB (glycophorin B (MNS blood group))
- MMP9 (matrix metallopeptidase 9)
- KLF4 (KLF transcription factor 4)
- IL18R1 (interleukin 18 receptor 1)
- CCR3 (C-C motif chemokine receptor 3)
- HLA-G (major histocompatibility complex, class I, G)
- SERPINB6 (serpin family B member 6)
- IL25 (interleukin 25)
- LYZ (lysozyme)
- ADH1B (alcohol dehydrogenase 1B (class I), beta polypeptide)
- CPEB4 (cytoplasmic polyadenylation element binding protein 4)
- SMAD6 (SMAD family member 6)
- CYSLTR1 (cysteinyl leukotriene receptor 1)
- GSTP1 (glutathione S-transferase pi 1)
- VAV3 (vav guanine nucleotide exchange factor 3)
- BRD4 (bromodomain containing 4)
- EGFR (epidermal growth factor receptor)
- PLA2G1B (phospholipase A2 group IB)
- HLA-A (major histocompatibility complex, class I, A)
- SARDH (sarcosine dehydrogenase)
- CXCL9 (C-X-C motif chemokine ligand 9)
- CCL11 (C-C motif chemokine ligand 11)
- SDAD1 (SDA1 domain containing 1)
- SORBS1 (sorbin and SH3 domain containing 1)
- SCGB1A1 (secretoglobin family 1A member 1)
- IL5 (interleukin 5)
- CD69 (CD69 molecule)
- CSF2RB (colony stimulating factor 2 receptor subunit beta)
- TES (testin LIM domain protein)
- HLA-B (major histocompatibility complex, class I, B)
- SRL (sarcalumenin)
- KRT20 (keratin 20)
- HLA-C (major histocompatibility complex, class I, C)
- TLR1 (toll like receptor 1)
- DUSP1 (dual specificity phosphatase 1)
- HLA-DRB4 (major histocompatibility complex, class II, DR beta 4)
- TNS1 (tensin 1)
- CD163 (CD163 molecule)
- EPX (eosinophil peroxidase)
- PCLAF (PCNA clamp associated factor)
- HACD1 (3-hydroxyacyl-CoA dehydratase 1)
- CCR2 (C-C motif chemokine receptor 2)
- IL4R (interleukin 4 receptor)
- IL4 (interleukin 4)
- F2RL1 (F2R like trypsin receptor 1)
- IL33 (interleukin 33)
- IL33R (interleukin 33 receptor)
- PRTN3 (proteinase 3)
- ABO (ABO, alpha 1-3-N-acetylgalactosaminyltransferase and alpha 1-3-galactosyltransferase)
- CACNA1A (calcium voltage-gated channel subunit alpha1 A)
- GLCCI1 (glucocorticoid induced 1)
- IKZF3 (IKAROS family zinc finger 3)
- SOCS3 (suppressor of cytokine signaling 3)
- FLNA (filamin A)
- SLC52A1 (solute carrier family 52 member 1)
- FLG (filaggrin)
- GPR162 (G protein-coupled receptor 162)

Set: Hay Fever
Link: https://www.disgenet.org/browser/0/1/0/C0018621
